Organism: Homo sapiens
Source: singleCellBase
Tissue: Eye or Liver

Markers, PMID 31980621 (5):
- CD14 (CD14 molecule)
- CD163 (CD163 molecule)
- CD68 (CD68 molecule)
- CLEC10A (C-type lectin domain containing 10A)
- S100A12 (S100 calcium binding protein A12)

Cell type: Monocytes, Eye or Liver
Papers: Single-cell analysis reveals new evolutionary complexity in uveal melanoma
